# Hypoalphalipoproteinemia primary

Organism: Homo sapiens
Source: Enrichr library Rare Diseases AutoRIF Gene Lists
Set type: genes associated with a disease
Resource: https://amp.pharm.mssm.edu/geneshot/

Genes (24):
LPL, HP, SMPD1, CDC42, CD163, LPA, ANGPTL3, APOC3, LCAT, ABCA1, TFPI, LDLR, SREBF1, APOE, APOL1, ABCG1, CETP, CAD, APOB, APOA1, FER, TTPA, SST, TG
